protein kinase activity
Macaca mulatta, Gene Ontology annotations

Catalysis of the phosphorylation of an amino acid residue in a protein, usually according to the reaction: a protein + ATP = a phosphoprotein + ADP.

Identifier: GO:0004672
Parent terms: is a kinase activity; is a phosphotransferase activity, alcohol group as acceptor; is a catalytic activity, acting on a protein
Child terms with annotated genes: protein histidine kinase activity (2); protein serine/threonine kinase activity (435); protein serine/threonine/tyrosine kinase activity (35); protein tyrosine kinase activity (130); transmembrane receptor protein kinase activity (73); histone kinase activity (22); beta-adrenergic receptor kinase activity (4); cyclin-dependent protein kinase activity (29); protein serine kinase activity (using GTP as donor) (1); protein serine kinase activity (136)
Aspect: molecular function
Evidence codes: IBA biological aspect of ancestor; IEA electronic annotation; ISS sequence or structural similarity

Genes annotated directly (6):
- SPEGNB (SPEG neighbor): enables, IBA
- GRK5 (G protein-coupled receptor kinase 5): enables, IBA
- PEAK3 (PEAK family member 3): enables, IBA
- RIPK3 (receptor interacting serine/threonine kinase 3): enables, IEA; ISS (part of necroptotic signaling pathway)
- CCL3 (chemokine (C-C motif) ligand 3): enables, ISS
- RIPK1 (receptor interacting serine/threonine kinase 1): enables, IEA; ISS

Genes annotated directly: enables, IEA; IBA (10):
- BRAF (B-Raf proto-oncogene, serine/threonine kinase)
- NEK1 (NIMA related kinase 1)
- LMTK2 (lemur tyrosine kinase 2)
- TRPM6 (transient receptor potential cation channel subfamily M member 6)
- CDKL5 (cyclin dependent kinase like 5)
- PEAK1 (pseudopodium enriched atypical kinase 1)
- TRPM7 (transient receptor potential cation channel subfamily M member 7)
- NRK (Nik related kinase)
- MAP3K19 (mitogen-activated protein kinase kinase kinase 19)
- BUB1B (BUB1 mitotic checkpoint serine/threonine kinase B)

Genes annotated directly: enables, IEA (447):
A0A5F7ZRZ2, A0A5F8A759, AAK1, ABL1, ABL2, ACVR1, ACVR1B, ACVR1C, ACVR2A, ACVR2B, ACVRL1, ADCY4, AKT1, AKT2, AKT3, ALK, ARAF, ATM, ATP2C1, ATR, AURKA, AURKB, AURKC, AVP, AXL,
BCKDK, BLK, BMP2K, BMPR1A, BMPR1B, BMX, BRSK1, BRSK2, BTK, CAMK1, CAMK1D, CAMK1G, CAMK2A, CAMK2B, CAMK2D, CAMK2G, CAMK4, CAMKK1, CAMKK2, CCL5, CCL8, CCND1, CDC42BPA, CDC42BPB, CDC42BPG,
CDC7, CDK1, CDK10, CDK11, CDK12, CDK13, CDK14, CDK15, CDK16, CDK17, CDK18, CDK19, CDK2, CDK20, CDK3, CDK4, CDK5, CDK6, CDK7, CDK8, CDK9, CDKL1, CDKL2, CDKL3, CHEK2,
CHUK, CILK1, CIT, CLK1, CLK2, CLK3, CLK4, COQ8B, CSF1R, CSK, CSNK1A1, CSNK1A1L, CSNK1D, CSNK1E, CSNK1G1, CSNK1G2, CSNK1G3, CSNK2A1, CSNK2A2, DAPK1, DAPK2, DAPK3, DCLK1, DCLK2, DCLK3,
DDR1, DDR2, DGKA, DMPK, DSTYK, DYRK1A, DYRK1B, DYRK2, DYRK3, DYRK4, EGFR, EIF2AK1, EIF2AK2, EIF2AK3, EIF2AK4, EPHA1, EPHA10, EPHA2, EPHA3, EPHA4, EPHA5, EPHA6, EPHA7, EPHA8, EPHB1,
EPHB2, EPHB3, EPHB4, EPHB6, ERBB2, ERBB3, ERBB4, ERF, ERN1, ERN2, F7B371, FAM20C, FER, FES, FGFR1, FGFR2, FGFR3, FGR, FLT1, FLT3, FLT4, FPGT, FRK, FYN, GAK,
GRK1, GRK2, GRK3, GRK6, GRK7, GSK3A, GSK3B, GUCY2C, GUCY2D, GUCY2F, HASPIN, HCK, HIPK1, HIPK2, HIPK3, HIPK4, HTT, HUNK, IGF1R, IKBKB, IKBKE, ILK, INSR, INSRR, IRAK1,
IRAK3, IRAK4, ITK, JAK1, JAK2, JAK3, KALRN, KDR, KIT, LATS1, LATS2, LCK, LIMK1, LIMK2, LMTK1, LOC106992273, LOC114669853, LRRK2, LTK, LYN, MAK, MAP2K1, MAP2K2, MAP2K3, MAP2K4,
MAP2K5, MAP2K6, MAP2K7, MAP3K1, MAP3K10, MAP3K12, MAP3K13, MAP3K14, MAP3K15, MAP3K2, MAP3K20, MAP3K21, MAP3K3, MAP3K4, MAP3K5, MAP3K6, MAP3K7, MAP3K8, MAP3K9, MAP4K3, MAP4K4, MAPK1, MAPK10, MAPK15, MAPK3,
MAPK4, MAPK6, MAPK7, MAPK8, MAPK9, MAPKAPK2, MAPKAPK3, MAPKAPK5, MARK1, MARK2, MARK3, MARK4, MAST1, MAST2, MAST3, MAST4, MASTL, MATK, MELK, MERTK, MET, MINK1, MKNK1, MKNK2, MLKL,
MMD, MMD2, MOK, MST1R, MTOR, MUSK, MYLK, MYLK2, MYLK3, MYLK4, MYO3A, MYO3B, NEK10, NEK11, NEK2, NEK3, NEK4, NEK6, NEK7, NEK8, NEK9, NIM1K, NLK, NME7, NPR1,
NPR2, NRBP1, NTRK1, NTRK2, NTRK3, NUAK1, NUAK2, OBSCN, OXSR1, PAK1, PAK2, PAK3, PAK4, PASK, PBK, PDGFRA, PDGFRB, PDK1, PDK2, PDK3, PDK4, PDPK1, PHKG1, PHKG2, PIK3C3,
PIK3R4, PIM1, PIM2, PIM3, PINK1, PKDCC, PKN1, PKN2, PKN3, PLK1, PLK2, PLK3, PLK4, PLK5, PNCK, POMK, PRKAA1, PRKAA2, PRKACA, PRKACB, PRKACG, PRKCA, PRKCB, PRKCD, PRKCE,
PRKCG, PRKCH, PRKCI, PRKCQ, PRKCZ, PRKD1, PRKD2, PRKD3, PRKDC, PRKG1, PRKG2, PRKX, PRP4K, PSKH1, PTK2, PTK2B, PTK6, PTK7, RAF1, RASSF2, RET, RIPK2, RIPK4, ROCK1, ROCK2,
ROR1, ROR2, ROS1, RPS6KA1, RPS6KA2, RPS6KA3, RPS6KA4, RPS6KA5, RPS6KA6, RPS6KB1, RPS6KB2, RYK, SBK1, SBK2, SBK3, SCYL3, SGK1, SGK2, SGK3, SIK1, SIK2, SIK3, SLK, SNRK, SRC,
SRMS, SRPK1, SRPK2, SRPK3, STK10, STK11, STK16, STK17A, STK17B, STK25, STK26, STK3, STK31, STK32A, STK32B, STK32C, STK33, STK36, STK38, STK38L, STK39, STK4, STK40, STT3A, STYK1,
SYK, TAF1, TAOK1, TAOK2, TAOK3, TEC, TEK, TESK1, TESK2, TEX14, TGFBR1, TGFBR2, TIE1, TLK1, TLK2, TNIK, TNK1, TNK2, TNNI3K, TP53RK, TRIM24, TRIM28, TRIO, TSSK2, TSSK4,
TSSK6, TTC12, TTK, TTN, TYK2, TYRO3, UHMK1, ULK1, ULK2, ULK3, VPS35, VRK1, VRK2, WEE1, WEE2, WNK1, WNK2, WNK3, WNK4, YES1, ZAP70, ZNF346

Genes annotated directly: enables, IBA; IEA (15):
BUB1 EVI5L KSR1 KSR2 LMTK3 MAP3K11 MOS NEK5 PDIK1L PKMYT1 PRAG1 RIOK2 RSKR SPEG STK35

Shown not to apply (3):
- RPS6KC1 (ribosomal protein S6 kinase C1)
- RPS6KL1 (ribosomal protein S6 kinase like 1)
- SNX15 (sorting nexin 15): enables, IBA

Further genes annotated to more specific terms (78):
A0A1D5RI02, ABR, ALPK1, ALPK2, ALPK3, AMHR2, BAZ1B, BCR, BMPR2, BRD2, CAMKV, CASK, CCND3, CCNK, CIITA, CPNE3, DCAF1, DGKQ, DIPK1C, EEF2K, EFEMP1, FASTK, FGFRL1, FJX1, HJV,
LOC100427419, LOC704249, LRRK1, MAP4K1, MAP4K2, MAP4K5, MAPK11, MAPK12, MAPK13, MAPK14, MAPKAP1, MLST8, NME1, NME2, NME3, NRBP2, NRP1, NRP2, PAK5, PAK6, PCK1, PCK2, PDGFRL, PGK1, PHKA1,
PHKA2, PIK3CA, PIK3CB, PIK3CG, PIKFYVE, PRKAB2, PRKAG3, PSKH2, RICTOR, RIOK1, RIOK3, RPS6KC1, RPS6KL1, RPTOR, SMG1, SOSTDC1, STK24, STKLD1, TBK1, TGFBR3, TGFBR3L, TOP1, TSSK3, TTBK1, TTBK2,
TWF1, VRK3, ZNF592
